# nephrolithiasis

Organism: Rattus norvegicus
Source: Alliance of Genome Resources disease annotations
Evidence codes: IEA electronic annotation; IEP expression pattern

A kidney disease characterized by the formation of stoney concentrations in the kidneys.

Associated genes (15):
- Gsr (glutathione-disulfide reductase): marker, IEP PMID:16670437
- Slc9a5 (solute carrier family 9 member A5): implicated via orthology, IEA based on Nhe2 (Dme)
- Slc34a1 (solute carrier family 34 member 1): implicated via orthology, IEA based on SLC34A1 (Hsa)
- Flt1 (Fms related receptor tyrosine kinase 1): implicated via orthology, IEA based on Pvr (Dme)
- Flt4 (Fms related receptor tyrosine kinase 4): implicated via orthology, IEA based on Pvr (Dme)
- Pdgfra (platelet derived growth factor receptor alpha): implicated via orthology, IEA based on Pvr (Dme)
- Pdgfrb (platelet derived growth factor receptor beta): implicated via orthology, IEA based on Pvr (Dme)
- Rgs14 (regulator of G-protein signaling 14): implicated via orthology, IEA based on RGS14 (Hsa)
- Kdr (kinase insert domain receptor): implicated via orthology, IEA based on Pvr (Dme)
- Yap1 (Yes1 associated transcriptional regulator): implicated via orthology, IEA based on yki (Dme)
- Casr (calcium-sensing receptor): implicated via orthology, IEA based on CASR (Hsa)
- Cat (catalase): implicated via orthology, IEA based on Cat (Dme)
- Tgfb1 (transforming growth factor, beta 1): marker, IEP PMID:24712822
- Wwtr1 (WW domain containing transcription regulator 1): implicated via orthology, IEA based on yki (Dme)
- Slc9a3 (solute carrier family 9 member A3): implicated via orthology, IEA based on Nhe2 (Dme)

Further genes annotated to more specific terms (24):
- Ambp (alpha-1-microglobulin/bikunin precursor)
- Bglap (bone gamma-carboxyglutamate protein)
- Ca2 (carbonic anhydrase 2)
- Cd44 (CD44 molecule)
- Clcn3 (Cl-/H+ antiporter 3)
- Clcn4 (Cl-/H+ antiporter 4)
- Clcn5 (Cl-/H+ antiporter 5)
- F2 (coagulation factor II, thrombin)
- Fn1 (fibronectin 1)
- Il1rn (interleukin 1 receptor antagonist)
- Mgp (matrix Gla protein)
- Mpo (myeloperoxidase)
- Nherf1 (NHERF family PDZ scaffold protein 1)
- Nherf2 (NHERF family PDZ scaffold protein 2)
- Nherf4 (NHERF family PDZ scaffold protein 4)
- Ocrl (OCRL, inositol polyphosphate-5-phosphatase)
- Oxgr1 (oxoglutarate receptor 1)
- Pdzk1 (PDZ domain containing 1)
- Pth (parathyroid hormone)
- Slc26a1 (solute carrier family 26 member 1)
- Spp1 (secreted phosphoprotein 1)
- Tlr2 (toll-like receptor 2)
- Tlr4 (toll-like receptor 4)
- Zfp365 (zinc finger protein 365)

Identifier: DOID:585
Synonyms: calcium oxalate urolithiasis; calculus of kidney and ureter; stone - kidney/ureter; UAN
Parent terms: is a urolithiasis; is a kidney disease
Child terms with annotated genes: Dent disease (4); calcium oxalate nephrolithiasis (20); uric acid nephrolithiasis (3)
